oxyquinoline
Homo sapiens, DrugCentral

Targets (4):
- COMT (catechol-O-methyltransferase): pIC50 5.8; enzyme
- METAP1 (methionyl aminopeptidase 1): pIC50 4.67; enzyme
- METAP2 (methionyl aminopeptidase 2): pIC50 5.69; enzyme
- MMP2 (matrix metallopeptidase 2): pIC50 3.89; enzyme
